Long philtrum (part 2 of 2)
Homo sapiens, Human Phenotype Ontology gene annotations

Distance between nasal base and midline upper lip vermilion border more than 2 SD above the mean. Alternatively, an apparently increased distance between nasal base and midline upper lip vermilion border.

Identifier: HP:0000343
Synonyms: Elongated philtrum; Increased height of philtrum; Increased length of philtrum; Increased vertical dimension of philtrum; Vertical hyperplasia of philtrum
Parent terms: is a Abnormality of the philtrum

Genes with this phenotype in their diseases, continued:
- MED12: FG syndrome type 1 (ORPHA:93932, frequent); FG syndrome 1 (OMIM:305450); blepharophimosis - intellectual disability syndrome, MKB type (OMIM:300895)
- MEG3: Kagami-Ogata syndrome due to paternal uniparental disomy of chromosome 14 (ORPHA:96334, occasional)
- MEGF8: MEGF8-related Carpenter syndrome (OMIM:614976, 1/5)
- MEIS2: Cleft palate-congenital heart defect-intellectual disability syndrome due to 15q14 microdeletion (ORPHA:261190, occasional)
- MESP2: Autosomal recessive spondylocostal dysostosis (ORPHA:2311, occasional)
- METTL23 (methyltransferase 23, arginine): intellectual developmental disorder, autosomal recessive 44 (OMIM:615942, 1/3)
- METTL27: Williams syndrome (ORPHA:904, very frequent)
- MGAT2 (alpha-1,6-mannosyl-glycoprotein 2-beta-N-acetylglucosaminyltransferase): MGAT2-congenital disorder of glycosylation (OMIM:212066, 2/3)
- MID1: Opitz GBBB syndrome (ORPHA:2745, very frequent)
- MKKS: Bardet-Biedl syndrome (ORPHA:110, occasional)
- MKS1 (MKS transition zone complex subunit 1): Bardet-Biedl syndrome (ORPHA:110, occasional)
- MLXIPL: Williams-Beuren syndrome (OMIM:194050, 10/20)
- MMP23B: 1p36 deletion syndrome (ORPHA:1606, very frequent)
- MOCS1: sulfite oxidase deficiency due to molybdenum cofactor deficiency type A (OMIM:252150)
- MOCS2: sulfite oxidase deficiency due to molybdenum cofactor deficiency type B1 (OMIM:252160)
- MOCS3: Molybdenum cofactor deficiency, type B2 (OMIM:621373, 1/1)
- MPC1: mitochondrial pyruvate carrier deficiency (OMIM:614741, occasional)
- MRPS28: combined oxidative phosphorylation deficiency 47 (OMIM:618958, 1/1)
- MTOR: Macrocephaly-intellectual disability-neurodevelopmental disorder-small thorax syndrome (ORPHA:457485, occasional); macrocephaly-intellectual disability-neurodevelopmental disorder-small thorax syndrome (OMIM:616638, 4/4)
- MTX2: mandibuloacral dysplasia progeroid syndrome (OMIM:619127, 2/7)
- MUSK (muscle associated receptor tyrosine kinase): fetal akinesia deformation sequence 1 (OMIM:208150)
- MYCN: Megalencephaly-Polydactyly Syndrome (OMIM:620748, 1/1)
- MYH3: Freeman-Sheldon syndrome (OMIM:193700, 1/1); Freeman-Sheldon syndrome (ORPHA:2053, frequent); Autosomal recessive multiple pterygium syndrome (ORPHA:2990, occasional)
- MYMK: Carey-Fineman-Ziter syndrome (ORPHA:1358, very frequent)
- MYMX: Carey-Fineman-Ziter syndrome (ORPHA:1358, very frequent); Carey-Fineman-Ziter syndrome 2 (OMIM:619941, 2/2)
- MYO18B: Klippel-Feil anomaly-myopathy-facial dysmorphism syndrome (OMIM:616549, 1/2)
- MYOD1: myopathy, congenital, with diaphragmatic defects, respiratory insufficiency, and dysmorphic facies (OMIM:618975, 1/3)
- NAA10: Ogden syndrome (OMIM:300855, 2/8)
- NALCN: congenital contractures of the limbs and face, hypotonia, and developmental delay (OMIM:616266, 7/7); Freeman-Sheldon syndrome (ORPHA:2053, frequent); Congenital limbs-face contractures-hypotonia-developmental delay syndrome (ORPHA:562528, frequent)
- NARS2: DEND syndrome (ORPHA:79134, occasional)
- NBAS: short stature-optic atrophy-Pelger-Huët anomaly syndrome (OMIM:614800, 28/34)
- NBN: Nijmegen breakage syndrome (OMIM:251260, 2/2)
- NCF1: Williams syndrome (ORPHA:904, very frequent)
- NEB: nemaline myopathy 2 (OMIM:256030); Intermediate nemaline myopathy (ORPHA:171433, occasional)
- NEK9: NEK9-related lethal skeletal dysplasia (OMIM:617022, 3/4)
- NEXMIF: Epilepsy with myoclonic-atonic seizures (ORPHA:1942, very rare)
- NF1: Neurofibromatosis type 1 due to NF1 mutation or intragenic deletion (ORPHA:363700, occasional)
- NFIB (nuclear factor I B): macrocephaly, acquired, with impaired intellectual development (OMIM:618286)
- NIPBL (NIPBL cohesin loading factor): Cornelia de Lange syndrome 1 (OMIM:122470, 37/46); Cornelia de Lange syndrome (ORPHA:199, very frequent)
- NLRP1: corneal intraepithelial dyskeratosis-palmoplantar hyperkeratosis-laryngeal dyskeratosis syndrome (OMIM:615225, 1/1)
- NOS3: Moyamoya Disease 8 (OMIM:621469, 1/2)
- NOTCH2: acroosteolysis dominant type (OMIM:102500, 9/9); Hajdu-Cheney syndrome (ORPHA:955, very frequent)
- NOTCH3: autosomal recessive cerebral arteriopathy with subcortical infarcts and leukoencephalopathy 1 (OMIM:621295, 3/16); lateral meningocele syndrome (OMIM:130720)
- NPHP1: Bardet-Biedl syndrome (ORPHA:110, occasional)
- NRAS: large congenital melanocytic nevus (OMIM:137550)
- NSD1: Weaver syndrome (ORPHA:3447, very frequent)
- NSD2: Rauch-Steindl syndrome (OMIM:619695, 1/1)
- NSRP1: neurodevelopmental disorder with spasticity, seizures, and brain abnormalities (OMIM:620001, 1/6)
- NXN: robinow syndrome, autosomal recessive 2 (OMIM:618529, 3/3); Autosomal recessive Robinow syndrome (ORPHA:1507, frequent)
- OBSL1: 3M syndrome (ORPHA:2616, frequent); 3M syndrome 2 (OMIM:612921, 6/9)
- OCLN: pseudo-TORCH syndrome 1 (OMIM:251290)
- OCRL: Oculocerebrorenal syndrome of Lowe (ORPHA:534, occasional)
- OSTM1: autosomal recessive osteopetrosis 5 (OMIM:259720, 1/3)
- OTUD6B: intellectual developmental disorder with dysmorphic facies, seizures, and distal limb anomalies (OMIM:617452, 7/12); Early-onset seizures-distal limb anomalies-facial dysmorphism-global developmental delay syndrome (ORPHA:505237, frequent)
- PAH: Maternal phenylketonuria syndrome (ORPHA:2209, occasional)
- PAN2: developmental delay with variable cardiac and renal congenital anomalies and dysmorphic facies (OMIM:621384, 1/1)
- PCDHGC4: neurodevelopmental disorder with poor growth and skeletal anomalies (OMIM:619880, 1/19)
- PCLO: pontocerebellar hypoplasia type 3 (OMIM:608027)
- PDE4D: PDE4D haploinsufficiency syndrome (ORPHA:439822, occasional)
- PDHA1: pyruvate dehydrogenase E1-alpha deficiency (OMIM:312170)
- PDPN: 1p36 deletion syndrome (ORPHA:1606, very frequent)
- PEX26: peroxisome biogenesis disorder 7A (Zellweger) (OMIM:614872, 1/1)
- PGM2L1 (phosphoglucomutase 2 like 1): neurodevelopmental disorder with hypotonia, dysmorphic facies, and skin abnormalities (OMIM:620191, 1/4)
- PHIP: PHIP-related behavioral problems-intellectual disability-obesity-dysmorphic features syndrome (ORPHA:589905, frequent); PHIP-related behavioral problems-intellectual disability-obesity-dysmorphic features syndrome (OMIM:617991, 1/3)
- PIEZO2: Marden-Walker syndrome (OMIM:248700)
- PIGB: developmental and epileptic encephalopathy, 80 (OMIM:618580, 3/14)
- PIGN: multiple congenital anomalies-hypotonia-seizures syndrome 1 (OMIM:614080); Fryns syndrome (ORPHA:2059, very frequent)
- PIGQ: developmental and epileptic encephalopathy, 77 (OMIM:618548, 1/1)
- PIGT: multiple congenital anomalies-hypotonia-seizures syndrome 3 (OMIM:615398); Intellectual disability-seizures-hypophosphatasia-ophthalmic-skeletal anomalies syndrome (ORPHA:369837, very frequent)
- PKDCC: rhizomelic limb shortening with dysmorphic features (OMIM:618821, 2/2)
- PLAA: PLAA-associated neurodevelopmental disorder (ORPHA:521426, frequent); neurodevelopmental disorder with progressive microcephaly, spasticity, and brain anomalies (OMIM:617527, 1/7)
- PLPBP: epilepsy, early-onset, vitamin B6-dependent (OMIM:617290, 1/4)
- PMM2: PMM2-CDG (ORPHA:79318, frequent)
- POC1A: short stature-onychodysplasia-facial dysmorphism-hypotrichosis syndrome (OMIM:614813, 5/5)
- POLR3A (RNA polymerase III subunit A): Wiedemann-Rautenstrauch syndrome (OMIM:264090, 2/3)
- POR: Antley-Bixler syndrome without genital anomalies or disordered steroidogenesis (OMIM:207410)
- POU4F1: Non-progressive cerebellar ataxia with intellectual disability (ORPHA:314647, frequent)
- PPP1CB: Noonan syndrome-like disorder with loose anagen hair 2 (OMIM:617506, 1/8)
- PPP1R12A: genitourinary and/or brain malformation syndrome (OMIM:618820, 1/12)
- PPP1R15B: Primary microcephaly-mild intellectual disability-young-onset diabetes syndrome (ORPHA:391408, occasional)
- PPP1R21: neurodevelopmental disorder with hypotonia, facial dysmorphism, and brain abnormalities (OMIM:619383, 2/6)
- PPP2R3C: gonadal dysgenesis, dysmorphic facies, retinal dystrophy, and myopathy (OMIM:618419, 4/4)
- PPP2R5D: Houge-Janssens syndrome type 1 (ORPHA:457279, very rare)
- PRDM16: 1p36 deletion syndrome (ORPHA:1606, very frequent)
- PRKCZ: 1p36 deletion syndrome (ORPHA:1606, very frequent)
- PRKDC: severe combined immunodeficiency due to DNA-PKcs deficiency (OMIM:615966, occasional)
- PRMT7: short stature-brachydactyly-obesity-global developmental delay syndrome (OMIM:617157, 1/1); Short stature-brachydactyly-obesity-global developmental delay syndrome (ORPHA:464288, very frequent)
- PTBP1: STAD syndrome (OMIM:621495, 1/26)
- PTCH1: Monosomy 9q22.3 syndrome (ORPHA:77301, frequent)
- PTEN: macrocephaly-autism syndrome (OMIM:605309); Bannayan-Riley-Ruvalcaba syndrome (ORPHA:109, occasional)
- PTH1R: Blomstrand lethal chondrodysplasia (ORPHA:50945, frequent)
- PTPMT1: neurodevelopmental disorder with ataxia and brain abnormalities (OMIM:621199, 1/6)
- PUF60: Intellectual disability-cardiac anomalies-short stature-joint laxity syndrome (ORPHA:508498, frequent); 8q24.3 microdeletion syndrome (ORPHA:508488, frequent); 8q24.3 microdeletion syndrome (OMIM:615583, 6/6)
- PUS1: Mitochondrial myopathy and sideroblastic anemia (ORPHA:2598, very frequent)
- PYCR1: autosomal recessive cutis laxa type 2B (OMIM:612940, 1/3)
- PYCR2: PYCR2-related microcephaly-progressive leukoencephalopathy (ORPHA:481152, occasional); leukodystrophy, hypomyelinating, 10 (OMIM:616420)
- RAB3GAP2: Martsolf syndrome 1 (OMIM:212720, 1/1)
- RAC3: neurodevelopmental disorder with structural brain anomalies and dysmorphic facies (OMIM:618577, 1/1)
- RAD21: Trichorhinophalangeal syndrome type 2 (ORPHA:502, very frequent); Cornelia de Lange syndrome 4 (OMIM:614701, 4/6); Cornelia de Lange syndrome (ORPHA:199, very frequent)
- RAI1: PMP22-RAI1 contiguous gene duplication syndrome (ORPHA:477817, occasional)
- RAP1B: thrombocytopenia 11 with multiple congenital anomalies and dysmorphic facies (OMIM:620654, 2/5)
- REL: 2p15p16.1 microdeletion syndrome (ORPHA:261349, very frequent)
- RERE: 1p36 deletion syndrome (ORPHA:1606, very frequent)
- RFC2: Williams syndrome (ORPHA:904, very frequent)
- RFX7: intellectual developmental disorder, autosomal dominant 71, with behavioral abnormalities (OMIM:620330, 1/14)
- RHOBTB2: developmental and epileptic encephalopathy, 64 (OMIM:618004, 1/10)
- RIC1: Catifa syndrome (OMIM:618761, 3/8)
- RIN2: RIN2 syndrome (OMIM:613075, 4/4); RIN2 syndrome (ORPHA:217335, very frequent)
- RIPPLY2: Autosomal recessive spondylocostal dysostosis (ORPHA:2311, occasional)
- RNF135: Overgrowth-macrocephaly-facial dysmorphism syndrome (ORPHA:137634, very frequent)
- RNU2-2: developmental and epileptic encephalopathy 119 (OMIM:621304, 2/2)
- RNU4ATAC (RNA, U4atac small nuclear): Roifman syndrome (ORPHA:353298, frequent); Roifman syndrome (OMIM:616651, 6/6)
- ROR2: Autosomal recessive Robinow syndrome (ORPHA:1507, frequent); autosomal recessive Robinow syndrome (OMIM:268310, 11/22)
- RPL10: X-linked intellectual disability-cerebellar hypoplasia-spondylo-epiphyseal dysplasia syndrome (ORPHA:459070, occasional); intellectual developmental disorder, X-linked, syndromic 35 (OMIM:300998, 2/2)
- RREB1: 22q11.2 deletion syndrome (ORPHA:567, frequent)
- RTL1: Kagami-Ogata syndrome due to paternal uniparental disomy of chromosome 14 (ORPHA:96334, occasional)
- SATB2: SATB2-associated syndrome due to a pathogenic variant (ORPHA:576283, frequent); SATB2-associated syndrome due to a chromosomal rearrangement (ORPHA:251028, occasional); 2q32q33 deletion syndrome (ORPHA:251019, occasional); 1 more
- SC5D (sterol-C5-desaturase): Lathosterolosis (ORPHA:46059, frequent); lathosterolosis (OMIM:607330, 1/1)
- SCAF4: Fliedner-Zweier syndrome (OMIM:620511, 1/1)
- SCAPER: Bardet-Biedl syndrome (ORPHA:110, occasional)
- SCLT1: Bardet-Biedl syndrome (ORPHA:110, occasional)
- SCN1A: Epilepsy with myoclonic-atonic seizures (ORPHA:1942, very rare)
- SDCCAG8: Bardet-Biedl syndrome (ORPHA:110, occasional)
- SEC23A: craniolenticulosutural dysplasia (OMIM:607812, 4/4); Craniolenticulosutural dysplasia (ORPHA:50814, very frequent)
- SEC24C: 22q11.2 deletion syndrome (ORPHA:567, frequent)
- SETBP1 (SET binding protein 1): intellectual developmental disorder, autosomal dominant 29 (OMIM:616078, 2/6)
- SETD5: Distal deletion 3p syndrome (ORPHA:1620, very frequent); intellectual disability-facial dysmorphism syndrome due to SETD5 haploinsufficiency (OMIM:615761, 2/2)
- SHANK3: Phelan-McDermid syndrome (OMIM:606232, 10/42)
- SHMT2: neurodevelopmental disorder with cardiomyopathy, spasticity, and brain abnormalities (OMIM:619121, 1/5)
- SIN3A: 15q24 microdeletion syndrome (ORPHA:94065, frequent); chromosome 15q24 deletion syndrome (OMIM:613406, 1/1)
- SKI: 1p36 deletion syndrome (ORPHA:1606, very frequent)
- SKIC3 (SKI3 subunit of superkiller complex): trichohepatoenteric syndrome 1 (OMIM:222470)
- SLC25A24: Fontaine progeroid syndrome (OMIM:612289)
- SLC26A2: Atelosteogenesis type II (ORPHA:56304, occasional); Achondrogenesis type 1B (ORPHA:93298, very frequent)
- SLC2A1: Epilepsy with myoclonic-atonic seizures (ORPHA:1942, very rare)
- SLC2A10: arterial tortuosity syndrome (OMIM:208050)
- SLC4A10: neurodevelopmental disorder with hypotonia and characteristic brain abnormalities (OMIM:620746, 1/5)
- SLC6A1: Epilepsy with myoclonic-atonic seizures (ORPHA:1942, very rare)
- SLC6A17: intellectual developmental disorder, autosomal recessive 48 (OMIM:616269, 3/3); Progressive essential tremor-speech impairment-facial dysmorphism-intellectual disability-abnormal behavior syndrome (ORPHA:457212, frequent)
- SLC9A7: intellectual developmental disorder, X-linked 108 (OMIM:301024, 1/5)
- SLF2: Atelis syndrome 1 (OMIM:620184, 1/7)
- SMARCA2: intellectual disability-sparse hair-brachydactyly syndrome (OMIM:601358, 30/39); Nicolaides-Baraitser syndrome (ORPHA:3051, very frequent)
- SMARCA4: intellectual disability, autosomal dominant 16 (OMIM:614609, 3/11)
- SMARCB1: intellectual disability, autosomal dominant 15 (OMIM:614608, 2/4)
- SMC1A: Cornelia de Lange syndrome (ORPHA:199, very frequent)
- SMC3: Cornelia de Lange syndrome 3 (OMIM:610759, 10/15); Cornelia de Lange syndrome (ORPHA:199, very frequent)
- SMG8: Alzahrani-Kuwahara syndrome (OMIM:619268, 1/9)
- SMOC1: Microphthalmia with limb anomalies (ORPHA:1106, occasional)
- SNAI2: Piebaldism (ORPHA:2884, occasional)
- SNRPB: cerebrocostomandibular syndrome (OMIM:117650)
- SNX14: Intellectual disability-coarse face-macrocephaly-cerebellar hypotrophy syndrome (ORPHA:397709, occasional); autosomal recessive spinocerebellar ataxia 20 (OMIM:616354, 6/7)
- SOX9: campomelic dysplasia (OMIM:114290, 1/5)
- SPECC1L: SPECC1L-related hypertelorism syndrome (ORPHA:1519, very frequent); Teebi hypertelorism syndrome 1 (OMIM:145420, 1/2)
- SPEN: 1p36 deletion syndrome (ORPHA:1606, very frequent); Radio-Tartaglia syndrome (OMIM:619312, 7/32)
- SPOUT1: neurodevelopmental disorder with poor growth, seizures, and brain abnormalities (OMIM:621154, 1/1)
- SPRED2: Noonan syndrome 14 (OMIM:619745, 1/4)
- SRCAP (Snf2 related CREBBP activator protein): developmental delay, hypotonia, musculoskeletal defects, and behavioral abnormalities (OMIM:619595)
- STAG2: Mullegama-Klein-Martinez syndrome (OMIM:301022)
- STX1A: Williams syndrome (ORPHA:904, very frequent)
- SUZ12: Weaver syndrome (ORPHA:3447, very frequent)
- SYNE1: Autosomal recessive myogenic arthrogryposis multiplex congenita (ORPHA:319332, occasional)
- SYNGAP1: Epilepsy with myoclonic-atonic seizures (ORPHA:1942, very rare)
- TAF1: X-linked intellectual disability-global development delay-facial dysmorphism-sacral caudal remnant syndrome (ORPHA:480907, frequent); intellectual developmental disorder, X-linked, syndromic 33 (OMIM:300966, 7/10)
- TAF6 (TATA-box binding protein associated factor 6): Alazami-Yuan syndrome (OMIM:617126, 1/4)
- TAF8 (TATA-box binding protein associated factor 8): neurodevelopmental disorder with severe motor impairment, absent language, cerebral hypomyelination, and brain atrophy (OMIM:619972, 1/1)
- TASP1: Suleiman-El-Hattab syndrome (OMIM:618950, 3/4)
- TBC1D20: Warburg micro syndrome 4 (OMIM:615663, 1/7)
- TBC1D24: DOORS syndrome (ORPHA:79500, very frequent); DOORS syndrome (OMIM:220500, 19/20)
- TBC1D32 (TBC1 domain family member 32): Alsahan-Harris syndrome (OMIM:621307, 2/7)
- TBCE: hypoparathyroidism-retardation-dysmorphism syndrome (OMIM:241410, 1/1); Sanjad-Sakati syndrome (ORPHA:2323, very frequent)
- TBCK: TBCK-related encephalopathy-severe hypotonia-craniofacial dysmorphism syndrome (ORPHA:488632, very rare); hypotonia, infantile, with psychomotor retardation and characteristic facies 3 (OMIM:616900, 3/16)
- TBL2: Williams syndrome (ORPHA:904, very frequent)
- TBX1: 22q11.2 deletion syndrome (ORPHA:567, frequent)
- TBX5: Holt-Oram syndrome (OMIM:142900, 1/1)
- TBX6: Autosomal recessive spondylocostal dysostosis (ORPHA:2311, occasional)
- TENM3: microphthalmia, isolated, with coloboma 9 (OMIM:615145)
- TET3: Beck-Fahrner syndrome (OMIM:618798, 4/9)
- THSD1: lymphatic malformation 13 (OMIM:620244, 2/5)
- TMEM147: neurodevelopmental disorder with facial dysmorphism, absent language, and pseudo-pelger-huet anomaly (OMIM:620075, 11/22)
- TMEM270 (transmembrane protein 270): Williams syndrome (ORPHA:904, very frequent)
- TMEM53: craniotubular dysplasia, Ikegawa type (OMIM:619727, 1/5)
- TMEM70: mitochondrial complex V (ATP synthase) deficiency, nuclear type 2 (OMIM:614052)
- TMEM94: intellectual developmental disorder with cardiac defects and dysmorphic facies (OMIM:618316, 7/10)
- TNNI2: distal arthrogryposis type 2B1 (OMIM:601680)
- TNPO2: intellectual developmental disorder with hypotonia, impaired speech, and dysmorphic facies (OMIM:619556)
- TOR1A: arthrogryposis multiplex congenita 5 (OMIM:618947, 1/1)
- TPM3: Intermediate nemaline myopathy (ORPHA:171433, occasional)
- TRAPPC4: neurodevelopmental disorder with epilepsy, spasticity, and brain atrophy (OMIM:618741)
- TRIM32: Bardet-Biedl syndrome (ORPHA:110, occasional)
- TRIM8: focal segmental glomerulosclerosis and neurodevelopmental syndrome (OMIM:619428, 3/5)
- TRIO: intellectual developmental disorder, autosomal dominant 44, with microcephaly (OMIM:617061, 2/18); intellectual developmental disorder, autosomal dominant 63, with macrocephaly (OMIM:618825, 1/7); Micrognathia-recurrent infections-behavioral abnormalities-mild intellectual disability syndrome (ORPHA:476126, occasional)
- TRIP11: Odontochondrodysplasia 1 (OMIM:184260); Achondrogenesis type 1A (ORPHA:93299, very frequent)
- TRIP12: Clark-Baraitser syndrome (OMIM:617752, 2/16)
- TRMT10A: Primary microcephaly-mild intellectual disability-young-onset diabetes syndrome (ORPHA:391408, occasional)
- TRPS1: trichorhinophalangeal syndrome type I (OMIM:190350, 2/2); trichorhinophalangeal syndrome, type III (OMIM:190351, 2/2); Trichorhinophalangeal syndrome type 1 (ORPHA:77258, very frequent); 1 more
- TTC5: neurodevelopmental disorder with cerebral atrophy and variable facial dysmorphism (OMIM:619244, 1/8)
- TTC8: Bardet-Biedl syndrome (ORPHA:110, occasional)
- TUBB: skin creases, congenital symmetric circumferential, 1 (OMIM:156610, 1/3); Multiple benign circumferential skin creases on limbs (ORPHA:2505, occasional)
- UBAP2L: neurodevelopmental disorder with impaired language, behavioral abnormalities, and dysmorphic facies (OMIM:620494, 2/2)
- UBE4B: 1p36 deletion syndrome (ORPHA:1606, very frequent)
- UBR1: Johanson-Blizzard syndrome (OMIM:243800, 1/1)
- UBR7: Li-Campeau syndrome (OMIM:619189, 2/7)
- UFD1: 22q11.2 deletion syndrome (ORPHA:567, frequent)
- UGGT1: Congenital disorder of glycosylation, type IICC (OMIM:621381, 2/2)
- UGP2: developmental and epileptic encephalopathy, 83 (OMIM:618744, 1/15)
- USB1: poikiloderma with neutropenia (OMIM:604173, 1/3)
- USP9X: intellectual developmental disorder, X-linked 99, syndromic, female-restricted (OMIM:300968); X-linked female restricted facial dysmorphism-short stature-choanal atresia-intellectual disability (ORPHA:480880, occasional)
- VPS37D: Williams syndrome (ORPHA:904, very frequent)
- WARS2 (tryptophanyl tRNA synthetase 2, mitochondrial): neurodevelopmental disorder, mitochondrial, with abnormal movements and lactic acidosis, with or without seizures (OMIM:617710, 2/2)
- WDPCP: Bardet-Biedl syndrome (ORPHA:110, occasional)
- WDR35: Short rib-polydactyly syndrome, Verma-Naumoff type (ORPHA:93271, frequent)
- WNT5A: autosomal dominant Robinow syndrome 1 (OMIM:180700, 3/6); Autosomal dominant Robinow syndrome (ORPHA:3107, frequent)
- WWOX: developmental and epileptic encephalopathy, 28 (OMIM:616211, 1/1)
- XPO1: 2p15p16.1 microdeletion syndrome (ORPHA:261349, very frequent)
- XYLT1: XYLT1-CDG (ORPHA:370930, frequent); Desbuquois dysplasia 2 (OMIM:615777, 1/7)
- XYLT2: Spondylo-ocular syndrome (ORPHA:85194, occasional)
- YARS2: Mitochondrial myopathy and sideroblastic anemia (ORPHA:2598, very frequent)
- YWHAZ: Popov-Chang syndrome (OMIM:618428, 1/1)
- ZC4H2: Wieacker-Wolff syndrome, female-restricted (OMIM:301041); Wieacker-Wolff syndrome (OMIM:314580)
- ZFX: intellectual developmental disorder, X-linked, syndromic 37 (OMIM:301118, 7/18)
- ZMIZ1: neurodevelopmental disorder with dysmorphic facies and distal skeletal anomalies (OMIM:618659)
- ZNF699: DEGCAGS syndrome (OMIM:619488, 2/13)

Genes in whose patients this phenotype was looked for and not seen (1):
- ALG9 : ALG9-congenital disorder of glycosylation (OMIM:608776, 0/4)
